Organism: Drosophila melanogaster
Source: FlyEnrichr library GO Biological Process GeneRIF
Set type: genes linked to the term through PubMed papers that mention both

Genes (19):
- 3772063
- Act42A (Actin 42A)
- ara (araucan)
- ban
- Dll (Distal-less)
- dpp (decapentaplegic)
- fred (friend of echinoid)
- glec (gliolectin)
- heph (hephaestus)
- hh (hedgehog)
- mib (miniature bristles)
- N (Notch)
- neur (neuralized)
- Rap1 (Rap1 GTPase)
- Ser (Serrate)
- tup (tailup)
- vg (vestigial)
- wg (wingless)
- zfh2 (Zn finger homeodomain 2)

Set: wing cell fate specification (GO:0035311)
